Organism: Homo sapiens
Source: ChEA3 tissue library, ovary
Content: genes co-expressed with the factor in samples of this tissue

Co-expressed genes (300):
RCC2P3, RP4-666O22.3, RP11-400G3.5, BNIP3P28, KRTAP5-8, RP11-88L20.1, SLC7A5P2, TMEM114, TSHZ1, POMC, GAPDHP53, RP11-748L13.2, FEZF1, RP11-60C6.8, RP11-615J4.4, MTND2P18, DNM1P28, SERPINA13P, MTND6P16, RP11-81A1.3, RP11-576N17.3, SDC4P, PRR30, RP5-979D14.1, RSRP1,
MAGEA13P, GSX1, ACTR3BP2, MTND2P20, AC005077.7, CNN2P6, NEFMP1, SPEM2, RP11-68D16.2, MTND5P33, ZFYVE28, MTND6P20, XYLB, MTCYBP15, AC125238.2, DUX4L16, GS1-542M4.3, MTND2P33, GOSR1, RP11-690I21.1, MTCYBP20, METTL21A, RASEF, RP11-666F17.2, MTND6P15,
PRR23B, MTND5P23, CYP4A22, RPS6KA5, CYP4F23P, MTND5P24, AC083862.6, OLIG2, REG1CP, PABPC1P12, RP11-112J1.3, ENO3, RP11-778D9.9, EXPH5, SCB-64M4.1, MTND4P31, RP11-215G15.4, EPB41L3, RP11-605F14.2, MTND5P29, MPTX1, KIAA1328, MTND2P22, GLYCAM1, EVPLL,
WFDC10A, PCSK5, MAP1LC3P, SCX, RP11-234B24.5, H2AC21, RP11-259P15.3, MAB21L3, EIF4BP4, GNRHR2, DUX4L18, RP11-925D8.3, RP11-335L23.2, CCNT2P1, FMO10P, IGHVII-30-43, TUBB3P1, SELENOT, MTND2P4, AC062016.2, AC010967.1, OR51P1P, TCP10L, MTND4P8, MTCYBP12,
GGTLC5P, MTND4P1, RP11-810K23.6, CTA-369K23.1, RP11-59E19.3, DUX4L17, IGHVIII-13-1, OR7A15P, MTATP6P23, KRTAP10-1, MTND2P19, MED15P7, RP11-1E11.2, RPAP2, PAF1, CTB-179I1.2, E2F4P1, TCAF2, MTCO1P48, LL0XNC01-73E8.1, MTATP6P13, MTND5P17, PDE12, MIPOL1, ASTN2,
AC005034.2, MTND1P30, OR5AP1P, RP11-417J1.3, CLIC6, NOPCHAP1, MRI1, MTCO2P33, OR7K1P, MTND5P18, MTND6P10, YIPF4, CCDC122, AC018717.2, RP11-173M1.3, LCNL1, AC009091.1, RP11-1217F2.1, RP11-189G24.2, AC144838.3, OR10C1, ZSWIM4, SERPINB8P1, MTND6P25, WBP1LP6,
MTND6P2, IGKV1OR2-1, SETP8, OR8L1P, RP11-1217F2.18, ARMC10, SGO1P2, TRPM5, CTD-2557P19.4, AC114812.9, AC144838.2, PHB1P18, IL25, KNOP1P1, CFAP74, CT476828.21, CT476828.5, ZNF568, AQP8, DUX4L19, CBX1P5, MUC5B, MTCO1P49, SLC4A1APP2, BLOC1S6,
RPL5P21, MTND6P14, MTATP6P14, BCRP4, MTND1P24, WFDC2, RP11-685B14.3, RP11-740C1.2, CRELD2, MTND2P13, SPATA31E2P, AC009060.1, ZNF736P9Y, RP11-61D1.3, RP11-361M4.1, MTND2P7, HNF4GP1, LL22NC03-123E1.5, ADAMTSL3, MTND6P9, ASB3, EIF2AP4, RP11-63E16.1, PABPC1P6, ABCD1P2,
MRGPRD, MYLK3, RBM22P4, COX11P1, PLGLA, HLA-DQA1, RPL5P2, YAF2, NUPR1, CHIC1, HELB, SOD2, EPB41L4A, OR5M12P, ANKRD20A11P, ZNF965P, NDUFB7, H2AC6, LCN8, MTCO2P6, COL11A2P1, RP11-814E24.1, RP11-375N15.1, MTCYBP19, ADAMTS4,
CHP2, PLEKHF1, RP11-589M2.1, OR11H5P, SLC35E3, CYSLTR1, CTAGE13P, BORCS8, FAM76B, STK33, RP11-613G13.1, MDC1, RP11-68E19.1, ZNF585B, MS4A2, DGKB, MTCO3P38, NUP210P1, MTCO1P4, CT476828.20, RP11-1360M22.2, CICP24, SZT2, CCT6B, CFAP53P1,
KLF2P3, RP11-536C10.13, C9, RP11-5N11.1, PFKL, RP11-307N16.7, OR2B11, CCDC125, MRGPRX1, RP11-124L9.2, C12orf76, RP11-1217F2.17, CDKL5, MTND2P15, ANKRD53, HMGN1P19, RP11-293B7.1, REXO1L1P, MTATP6P25, RP11-325O24.5, RP11-432M8.15, DNAH1, ZNF513, DUSP23, MTND5P30,
PPP1R26P3, KLRD1, RIMBP3, RP11-375A20.1, PRDM16, CRPP1, RP11-432M8.5, NPBWR2, FMO11P, NEGR1, CNN2P12, NECTIN4-AS1, PPEF2, SLC29A4, OR12D3, ZNF273, LRMDA, HHLA2, RNF6P1, HNRNPA1P54, AFF3, MTND1P17, AC079112.1, HCAR1, CDC37P1

Transcription factor: HOXB1 (homeobox B1)
